Phenotype: resistance to chemicals: increased (homoserine)
Species: Candida albicans SC5314
Database: Candida Genome Database phenotype annotations
Parent terms: is a resistance to chemicals: increased

Genes whose perturbation gives this phenotype (1):
- HMA1: null, homozygous diploid, classical genetics PMID:38587411
